# spondylolisthesis

Organism: Rattus norvegicus
Source: Rat Genome Database disease ontology annotations
Evidence codes: ISO sequence orthology

A bone structure disease that has material basis in displacement located in set of vertebrae.

Genes annotated directly (1):
- Spop (speckle type BTB/POZ protein): ISO from ClinVar PMID:25741868

Identifier: DOID:6682
Synonyms: Spondylistheses; Spondylisthesis; Spondylolistheses
Parent terms: is a bone structure disease; is a spondylolysis
